folic acid metabolic process (GO:0046655)
Danio rerio, FishEnrichr library GO Biological Process GeneRIF Predicted zscore

Set type: genes predicted for the term from their co-expression with genes already linked to it

Genes (62):
- pmm2 (phosphomannomutase 2)
- leg1.2 (liver-enriched gene 1, tandem duplicate 2)
- fgf19 (fibroblast growth factor 19)
- gpx4a (glutathione peroxidase 4a)
- csad (cysteine sulfinic acid decarboxylase)
- rbp4 (retinol binding protein 4, plasma)
- foxa3 (forkhead box A3)
- apoa4b.1 (apolipoprotein A4 b, tandem duplicate 1)
- gata6 (GATA binding protein 6)
- foxa2 (forkhead box A2)
- slc31a1 (solute carrier family 31 member 1)
- dio1 (iodothyronine deiodinase 1)
- sdc2 (syndecan 2)
- sec31a (SEC31 homolog A, COPII coat complex component)
- tm4sf5 (transmembrane 4 L six family member 5)
- nme2b.1 (NME/NM23 nucleoside diphosphate kinase 2b, tandem duplicate 1)
- furina (furin, paired basic amino acid cleaving enzyme a)
- esr2b (estrogen receptor 2b)
- hsd17b4 (hydroxysteroid 17-beta dehydrogenase 4)
- hamp (hepcidin antimicrobial peptide)
- esr2a (estrogen receptor 2a)
- slc26a2 (solute carrier family 26 member 2)
- eepd1 (endonuclease/exonuclease/phosphatase family domain containing 1)
- gspt1l (G1 to S phase transition 1, like)
- paics (phosphoribosylaminoimidazole carboxylase, phosphoribosylaminoimidazole succinocarboxamide synthetase)
- igfbp1a (insulin like growth factor binding protein 1a)
- pllp (plasmolipin)
- shbg (sex hormone-binding globulin)
- tfr2 (transferrin receptor 2)
- cxadr (CXADR cell adhesion molecule)
- gcgra (glucagon receptor a)
- rpl22 (ribosomal protein L22)
- ak2 (adenylate kinase 2)
- met (MET proto-oncogene, receptor tyrosine kinase)
- angptl3 (angiopoietin like 3)
- nr5a2 (nuclear receptor subfamily 5, group A, member 2)
- cyp27b1 (cytochrome P450 family 27 subfamily B member 1)
- mttp (microsomal triglyceride transfer protein)
- dio2 (iodothyronine deiodinase 2)
- agt (angiotensinogen)
- aldh1l1 (aldehyde dehydrogenase 1 family, member L1)
- pgrmc1 (progesterone receptor membrane component 1)
- hnf1ba (HNF1 homeobox Ba)
- apoba (apolipoprotein Ba)
- leg1.1 (liver-enriched gene 1, tandem duplicate 1)
- elovl2 (ELOVL fatty acid elongase 2)
- igf1 (insulin like growth factor 1)
- cdo1 (cysteine dioxygenase, type I)
- mpx (myeloid-specific peroxidase)
- slc16a1b (solute carrier family 16 member 1b)
- sod1 (superoxide dismutase 1, soluble)
- arf1 (ARF GTPase 1)
- tfa (transferrin-a)
- slco1d1 (solute carrier organic anion transporter family, member 1D1)
- gamt (guanidinoacetate N-methyltransferase)
- cldn15lb (claudin 15-like b)
- ihha (Indian hedgehog signaling molecule a)
- f10 (coagulation factor X)
- cat (catalase)
- slc16a7 (solute carrier family 16 member 7)
- igfbp2a (insulin like growth factor binding protein 2a)
- cebp1 (CCAAT/enhancer binding protein (C/EBP) 1)
